Organism: Homo sapiens
Source: DISEASES (Jensen lab), knowledge channel; confidence from 1 to 5

Genes annotated directly (1):
- DCAF17 (DDB1 and CUL4 associated factor 17): confidence 5, MedlinePlus

Term: Woodhouse-Sakati syndrome
A syndrome characterized by hypogonadism, alopecia, diabetes mellitus, intellectual deficit and extrapyramidal signs with choreoathetoid movements and dystonia that has material basis in homozygous or compound heterozygous mutation in the DCAF17 gene on chromosome 2q31.1.
Identifier: DOID:0112264
Synonyms: diabetes-hypogonadism-deafness-intellectual disability syndrome; diabetes-hypogonadism-hearing loss-intellectual disability syndrome; hypogonadism, alopecia, diabetes mellitus, mental retardation, and extrapyramidal syndrome; hypogonadism, alopecia, diabetes mellitus, mental retardation, deafness, and extrapyramidal syndrome; progressive extrapyramidal disorder with primary hypogonadism, mental retardation, alopecia; progressive extrapyramidal disorder with primary hypogonadism, mental retardation, and alopecia
Parent terms: is a autosomal recessive disease; is a intellectual disability; is a hypogonadism; is a syndrome; is a basal ganglia disease; is a Cardiac Arrhythmias; is a diabetes mellitus; is a alopecia
